Organism: Mus musculus
Source: miEAA, GO Annotations indirect mature

microRNAs (6):
- mmu-miR-301b-3p
- mmu-miR-30e-5p
- mmu-miR-3099-3p
- mmu-miR-124-3p
- mmu-miR-17-5p
- mmu-miR-681

microRNA set: double-strand break repair via alternative nonhomologous end joining (GO:0097681)
